negative regulation of high-density lipoprotein particle clearance (GO:0010987)
Homo sapiens, miEAA, GO Annotations indirect mature

microRNAs (39):
- hsa-miR-10a-5p
- hsa-miR-10b-5p
- hsa-miR-3190-5p
- hsa-miR-339-5p
- hsa-miR-34a-3p
- hsa-miR-3613-3p
- hsa-miR-3672
- hsa-miR-3926
- hsa-miR-4252
- hsa-miR-4267
- hsa-miR-4271
- hsa-miR-4421
- hsa-miR-4432
- hsa-miR-4486
- hsa-miR-451b
- hsa-miR-4649-5p
- hsa-miR-4684-5p
- hsa-miR-4696
- hsa-miR-4786-5p
- hsa-miR-4793-3p
- hsa-miR-508-5p
- hsa-miR-548c-3p
- hsa-miR-548s
- hsa-miR-5583-3p
- hsa-miR-5699-3p
- hsa-miR-593-3p
- hsa-miR-6512-3p
- hsa-miR-661
- hsa-miR-6720-5p
- hsa-miR-6729-5p
- hsa-miR-6732-3p
- hsa-miR-6818-3p
- hsa-miR-6849-3p
- hsa-miR-6864-3p
- hsa-miR-6895-3p
- hsa-miR-766-3p
- hsa-miR-769-5p
- hsa-miR-7703
- hsa-miR-939-3p
